GO term: tRNA methylation
Species: Candida albicans SC5314
Database: Gene Ontology annotations
Description: The posttranscriptional addition of methyl groups to specific residues in a tRNA molecule.
Identifier: GO:0030488
Parent terms: is a RNA methylation; is a tRNA modification
Child terms with annotated genes: tRNA nucleoside ribose methylation (2); tRNA N1-guanine methylation (2); tRNA N2-guanine methylation (1); mitochondrial tRNA methylation (1); tRNA C3-cytosine methylation (1)
Aspect: biological process
Evidence codes: IBA biological aspect of ancestor; IEA electronic annotation

Genes annotated directly (2):
- CAALFM_C307400WA (tRNA methyltransferase): acts upstream of or within, IEA
- CAALFM_C604530CA (uncharacterized protein): acts upstream of or within, IEA | involved in, IBA

Genes annotated directly: involved in, IBA (11):
CAALFM_C104530CA, CAALFM_C101150CA, CAALFM_CR08940WA, TRM12, CAALFM_C200820WA, CAALFM_CR03160WA, CAALFM_C403830WA, CAALFM_CR04300WA, TRM9, CAALFM_CR00670CA, CAALFM_C404810CA

Further genes annotated to more specific terms (5):
TRM1, CAALFM_C206480WA, CAALFM_C210820CA, CAALFM_C403730CA, ABP140
